Organism: Homo sapiens
Source: miEAA, GO Annotations indirect mature

microRNAs (859):
hsa-miR-6731-3p, hsa-miR-4328, hsa-miR-125a-3p, hsa-miR-6764-3p, hsa-miR-363-3p, hsa-miR-4645-5p, hsa-miR-4713-5p, hsa-miR-30c-2-3p, hsa-miR-649, hsa-miR-3171, hsa-miR-4430, hsa-miR-1185-1-3p, hsa-miR-5193, hsa-miR-548ac, hsa-miR-4452, hsa-miR-149-5p, hsa-miR-5010-5p, hsa-miR-4739, hsa-miR-181a-2-3p, hsa-miR-3680-3p, hsa-miR-4725-3p, hsa-miR-6887-3p, hsa-miR-548aj-3p, hsa-miR-7152-5p, hsa-miR-2278,
hsa-miR-18a-3p, hsa-miR-504-3p, hsa-miR-6782-5p, hsa-miR-4523, hsa-miR-6820-3p, hsa-miR-874-5p, hsa-miR-6809-5p, hsa-miR-6826-3p, hsa-miR-4640-5p, hsa-miR-588, hsa-miR-1266-3p, hsa-miR-375-3p, hsa-miR-3164, hsa-miR-502-3p, hsa-miR-670-3p, hsa-miR-133a-3p, hsa-miR-215-5p, hsa-miR-603, hsa-let-7g-3p, hsa-miR-638, hsa-miR-4436b-3p, hsa-miR-6499-3p, hsa-miR-548n, hsa-miR-202-3p, hsa-miR-15b-5p,
hsa-miR-4742-3p, hsa-miR-664a-3p, hsa-miR-1285-5p, hsa-miR-1252-3p, hsa-miR-6772-5p, hsa-miR-3158-5p, hsa-miR-4272, hsa-miR-548x-3p, hsa-miR-339-5p, hsa-miR-4282, hsa-miR-3680-5p, hsa-miR-6748-5p, hsa-miR-22-3p, hsa-miR-7843-5p, hsa-miR-3677-5p, hsa-miR-6843-3p, hsa-miR-4302, hsa-miR-30d-3p, hsa-miR-4673, hsa-miR-3121-3p, hsa-miR-6760-5p, hsa-miR-6743-3p, hsa-miR-3150a-3p, hsa-miR-6849-3p, hsa-miR-376a-3p,
hsa-miR-3150b-3p, hsa-miR-4650-5p, hsa-miR-7-5p, hsa-miR-6891-3p, hsa-miR-6759-5p, hsa-miR-6871-3p, hsa-miR-6770-5p, hsa-miR-532-3p, hsa-miR-4801, hsa-miR-532-5p, hsa-miR-711, hsa-miR-6744-3p, hsa-miR-1237-3p, hsa-miR-6765-5p, hsa-miR-1-3p, hsa-miR-5091, hsa-miR-4713-3p, hsa-miR-6514-5p, hsa-miR-7847-3p, hsa-miR-664b-3p, hsa-miR-4436a, hsa-miR-615-3p, hsa-miR-6777-5p, hsa-miR-583, hsa-miR-519b-3p,
hsa-miR-6883-5p, hsa-miR-4270, hsa-miR-3152-5p, hsa-miR-7-2-3p, hsa-miR-4481, hsa-miR-139-5p, hsa-miR-5583-5p, hsa-miR-182-5p, hsa-miR-5006-3p, hsa-miR-4306, hsa-miR-6811-5p, hsa-miR-211-5p, hsa-miR-4740-3p, hsa-miR-3672, hsa-miR-4789-5p, hsa-miR-5680, hsa-miR-139-3p, hsa-miR-20a-5p, hsa-miR-345-3p, hsa-miR-608, hsa-miR-4284, hsa-miR-1245a, hsa-miR-6793-5p, hsa-miR-4649-3p, hsa-miR-6799-5p,
hsa-miR-4691-5p, hsa-miR-302d-5p, hsa-miR-4793-3p, hsa-miR-5589-5p, hsa-miR-6763-3p, hsa-miR-1227-3p, hsa-miR-6880-5p, hsa-miR-4668-5p, hsa-miR-1911-3p, hsa-miR-362-3p, hsa-miR-6857-5p, hsa-miR-3928-3p, hsa-miR-6859-5p, hsa-miR-4434, hsa-miR-6511a-5p, hsa-miR-6890-3p, hsa-miR-548f-3p, hsa-miR-3915, hsa-miR-6825-5p, hsa-miR-4473, hsa-miR-6501-5p, hsa-miR-6506-5p, hsa-miR-1262, hsa-miR-4524a-5p, hsa-miR-4771,
hsa-miR-6890-5p, hsa-let-7i-5p, hsa-miR-26b-5p, hsa-miR-4442, hsa-miR-4487, hsa-miR-1289, hsa-miR-4643, hsa-miR-6763-5p, hsa-miR-8064, hsa-miR-4778-3p, hsa-miR-8071, hsa-miR-6881-3p, hsa-miR-3916, hsa-miR-6746-5p, hsa-miR-5197-5p, hsa-miR-6788-5p, hsa-miR-609, hsa-miR-6879-5p, hsa-miR-4768-3p, hsa-miR-6873-3p, hsa-miR-4647, hsa-miR-4426, hsa-miR-593-5p, hsa-miR-8055, hsa-miR-3121-5p,
hsa-miR-544a, hsa-miR-3065-5p, hsa-miR-1323, hsa-miR-3202, hsa-miR-6853-3p, hsa-miR-3926, hsa-miR-6878-5p, hsa-miR-297, hsa-miR-6855-5p, hsa-miR-124-3p, hsa-miR-4463, hsa-miR-1248, hsa-miR-6870-3p, hsa-miR-1539, hsa-miR-557, hsa-miR-519c-3p, hsa-miR-371a-5p, hsa-miR-516b-5p, hsa-miR-6736-5p, hsa-miR-206, hsa-miR-3689c, hsa-miR-107, hsa-miR-4728-5p, hsa-miR-17-5p, hsa-miR-1205,
hsa-miR-328-3p, hsa-miR-4693-3p, hsa-miR-887-5p, hsa-miR-1207-5p, hsa-miR-6817-3p, hsa-miR-378a-3p, hsa-miR-3174, hsa-miR-6515-3p, hsa-miR-3616-5p, hsa-miR-185-5p, hsa-miR-4778-5p, hsa-miR-377-5p, hsa-miR-6816-5p, hsa-miR-4514, hsa-miR-890, hsa-miR-4324, hsa-miR-4537, hsa-miR-3913-5p, hsa-miR-149-3p, hsa-miR-450b-3p, hsa-miR-4691-3p, hsa-miR-5002-5p, hsa-miR-205-3p, hsa-miR-648, hsa-miR-548az-5p,
hsa-miR-490-3p, hsa-miR-6761-5p, hsa-miR-6752-5p, hsa-miR-16-5p, hsa-miR-3074-5p, hsa-miR-3187-3p, hsa-miR-142-3p, hsa-miR-6864-3p, hsa-miR-7160-3p, hsa-miR-486-3p, hsa-miR-4435, hsa-miR-548z, hsa-miR-646, hsa-miR-4722-5p, hsa-miR-488-5p, hsa-miR-548s, hsa-miR-3942-3p, hsa-miR-3652, hsa-miR-642b-3p, hsa-miR-3125, hsa-miR-3612, hsa-miR-466, hsa-miR-944, hsa-miR-511-3p, hsa-miR-4732-3p,
hsa-miR-548j-3p, hsa-miR-92a-3p, hsa-miR-4443, hsa-miR-6805-3p, hsa-miR-211-3p, hsa-miR-195-5p, hsa-miR-6845-5p, hsa-miR-6780b-5p, hsa-miR-33a-3p, hsa-miR-3685, hsa-miR-3196, hsa-miR-657, hsa-miR-324-5p, hsa-miR-4781-3p, hsa-miR-4528, hsa-miR-4500, hsa-miR-1304-5p, hsa-miR-26a-1-3p, hsa-miR-17-3p, hsa-miR-519a-3p, hsa-miR-765, hsa-miR-373-3p, hsa-miR-125b-5p, hsa-miR-6134, hsa-miR-6869-5p,
hsa-miR-6749-3p, hsa-miR-29c-3p, hsa-miR-6879-3p, hsa-miR-6730-3p, hsa-miR-6511b-5p, hsa-miR-6893-5p, hsa-miR-99a-3p, hsa-miR-6736-3p, hsa-miR-122-5p, hsa-miR-30a-3p, hsa-miR-550b-2-5p, hsa-miR-548a-3p, hsa-miR-130b-3p, hsa-miR-4659a-3p, hsa-miR-4742-5p, hsa-miR-5007-5p, hsa-miR-4637, hsa-miR-512-3p, hsa-miR-766-5p, hsa-miR-3170, hsa-miR-4478, hsa-miR-548e-5p, hsa-miR-5587-3p, hsa-miR-367-5p, hsa-miR-4661-5p,
hsa-miR-4735-5p, hsa-miR-509-5p, hsa-miR-5703, hsa-miR-4277, hsa-miR-153-3p, hsa-miR-320c, hsa-miR-8079, hsa-miR-3691-3p, hsa-miR-6083, hsa-miR-1247-3p, hsa-miR-452-3p, hsa-miR-6824-3p, hsa-miR-1267, hsa-miR-3180, hsa-miR-200b-5p, hsa-miR-6743-5p, hsa-miR-15a-5p, hsa-miR-518c-5p, hsa-miR-548u, hsa-miR-1276, hsa-miR-6513-3p, hsa-miR-5699-5p, hsa-miR-590-3p, hsa-miR-8084, hsa-let-7b-3p,
hsa-miR-5089-5p, hsa-miR-3179, hsa-miR-1238-3p, hsa-miR-200a-5p, hsa-miR-3658, hsa-miR-127-5p, hsa-miR-1233-3p, hsa-miR-3154, hsa-miR-1252-5p, hsa-miR-4672, hsa-miR-1913, hsa-miR-6721-5p, hsa-miR-3662, hsa-miR-526b-5p, hsa-miR-6165, hsa-miR-1972, hsa-miR-98-5p, hsa-miR-6762-5p, hsa-miR-98-3p, hsa-miR-634, hsa-miR-302d-3p, hsa-miR-483-5p, hsa-miR-3941, hsa-miR-103b, hsa-miR-2467-3p,
hsa-miR-4756-3p, hsa-miR-6754-5p, hsa-miR-1185-2-3p, hsa-miR-548av-3p, hsa-miR-6795-5p, hsa-miR-1910-3p, hsa-miR-4294, hsa-miR-129-5p, hsa-miR-2467-5p, hsa-miR-4275, hsa-miR-6798-5p, hsa-miR-6731-5p, hsa-miR-128-3p, hsa-miR-193b-5p, hsa-miR-6810-5p, hsa-miR-491-5p, hsa-miR-7106-5p, hsa-miR-423-5p, hsa-miR-128-2-5p, hsa-miR-3165, hsa-miR-497-5p, hsa-miR-155-3p, hsa-miR-3150a-5p, hsa-miR-6758-5p, hsa-miR-891b,
hsa-miR-1179, hsa-let-7g-5p, hsa-miR-380-3p, hsa-miR-1277-5p, hsa-miR-548t-5p, hsa-miR-3529-3p, hsa-miR-4793-5p, hsa-miR-148b-3p, hsa-miR-3686, hsa-miR-95-5p, hsa-miR-5572, hsa-miR-330-5p, hsa-miR-450b-5p, hsa-miR-4279, hsa-miR-4424, hsa-miR-302e, hsa-miR-4682, hsa-miR-6847-5p, hsa-miR-5008-5p, hsa-miR-4276, hsa-miR-93-5p, hsa-miR-7162-3p, hsa-miR-4633-3p, hsa-miR-6779-5p, hsa-miR-4638-5p,
hsa-miR-203b-3p, hsa-miR-6747-3p, hsa-miR-6801-3p, hsa-miR-505-3p, hsa-miR-675-3p, hsa-miR-320a-3p, hsa-miR-579-3p, hsa-miR-193b-3p, hsa-miR-3929, hsa-miR-3609, hsa-miR-1200, hsa-miR-1307-3p, hsa-miR-6773-3p, hsa-miR-1225-3p, hsa-miR-8085, hsa-miR-4257, hsa-miR-1184, hsa-miR-181d-5p, hsa-miR-8082, hsa-miR-32-5p, hsa-miR-4659b-3p, hsa-miR-125b-2-3p, hsa-let-7a-5p, hsa-miR-4684-5p, hsa-miR-191-3p,
hsa-miR-6878-3p, hsa-miR-520c-3p, hsa-miR-4731-5p, hsa-miR-3194-3p, hsa-miR-223-3p, hsa-miR-155-5p, hsa-miR-513b-5p, hsa-miR-335-5p, hsa-miR-6832-5p, hsa-miR-6841-3p, hsa-miR-34a-5p, hsa-miR-6500-5p, hsa-miR-4707-3p, hsa-miR-4525, hsa-miR-128-1-5p, hsa-miR-3192-5p, hsa-miR-4436b-5p, hsa-miR-6848-3p, hsa-miR-4795-5p, hsa-miR-936, hsa-miR-4770, hsa-miR-4450, hsa-miR-6753-5p, hsa-miR-193a-3p, hsa-miR-219a-1-3p,
hsa-miR-5696, hsa-miR-219b-3p, hsa-miR-500a-5p, hsa-miR-302f, hsa-miR-4745-5p, hsa-miR-410-3p, hsa-miR-3135b, hsa-miR-6125, hsa-miR-4635, hsa-miR-376b-3p, hsa-miR-92b-3p, hsa-miR-3928-5p, hsa-miR-27b-3p, hsa-miR-3129-3p, hsa-miR-27a-3p, hsa-miR-668-3p, hsa-miR-4760-3p, hsa-miR-2909, hsa-miR-3163, hsa-miR-4707-5p, hsa-miR-7-1-3p, hsa-miR-548d-3p, hsa-miR-6789-3p, hsa-miR-526b-3p, hsa-miR-6875-3p,
hsa-miR-6780a-5p, hsa-miR-606, hsa-miR-4307, hsa-miR-20b-5p, hsa-miR-3177-5p, hsa-miR-4756-5p, hsa-miR-3180-5p, hsa-miR-571, hsa-miR-3130-3p, hsa-miR-485-5p, hsa-miR-6895-3p, hsa-miR-6895-5p, hsa-miR-4794, hsa-miR-6810-3p, hsa-miR-1236-3p, hsa-miR-6778-3p, hsa-miR-4309, hsa-miR-4310, hsa-miR-409-3p, hsa-miR-507, hsa-miR-6509-3p, hsa-miR-1321, hsa-miR-4536-5p, hsa-miR-5582-3p, hsa-miR-30c-1-3p,
hsa-miR-4731-3p, hsa-miR-4632-5p, hsa-miR-4774-3p, hsa-miR-4716-5p, hsa-miR-374a-5p, hsa-miR-103a-3p, hsa-miR-4797-5p, hsa-miR-3911, hsa-miR-24-3p, hsa-miR-6889-5p, hsa-miR-520f-3p, hsa-miR-7157-5p, hsa-miR-6756-5p, hsa-miR-449b-3p, hsa-miR-5693, hsa-miR-1281, hsa-miR-7161-5p, hsa-miR-6884-5p, hsa-miR-3166, hsa-miR-134-3p, hsa-miR-382-5p, hsa-miR-525-5p, hsa-miR-21-5p, hsa-miR-377-3p, hsa-miR-4485-5p,
hsa-miR-26a-2-3p, hsa-miR-6876-5p, hsa-miR-5196-3p, hsa-miR-8057, hsa-miR-5192, hsa-miR-636, hsa-miR-3934-5p, hsa-miR-548am-3p, hsa-miR-4798-5p, hsa-miR-651-3p, hsa-miR-6741-3p, hsa-miR-500b-3p, hsa-miR-2355-5p, hsa-miR-6735-5p, hsa-miR-640, hsa-miR-6832-3p, hsa-miR-567, hsa-miR-544b, hsa-miR-4441, hsa-miR-4524b-5p, hsa-miR-19b-3p, hsa-miR-769-3p, hsa-miR-372-3p, hsa-miR-7159-5p, hsa-miR-1229-3p,
hsa-miR-329-3p, hsa-miR-1250-3p, hsa-miR-660-3p, hsa-miR-7977, hsa-miR-5011-5p, hsa-miR-222-3p, hsa-miR-6733-3p, hsa-miR-548ah-5p, hsa-miR-6792-3p, hsa-miR-4796-3p, hsa-miR-92a-2-5p, hsa-miR-100-5p, hsa-miR-584-3p, hsa-let-7c-5p, hsa-miR-6781-5p, hsa-miR-4422, hsa-miR-7158-3p, hsa-miR-342-3p, hsa-miR-150-5p, hsa-miR-4755-5p, hsa-miR-3665, hsa-miR-7110-3p, hsa-miR-218-5p, hsa-miR-143-3p, hsa-miR-548c-3p,
hsa-miR-99b-3p, hsa-miR-205-5p, hsa-miR-3689d, hsa-miR-501-3p, hsa-miR-3667-3p, hsa-miR-4495, hsa-miR-504-5p, hsa-miR-767-5p, hsa-miR-3198, hsa-miR-4644, hsa-miR-6856-5p, hsa-miR-1183, hsa-miR-520h, hsa-miR-4311, hsa-miR-29a-3p, hsa-miR-3936, hsa-miR-548az-3p, hsa-miR-650, hsa-miR-6874-5p, hsa-miR-4727-3p, hsa-miR-186-3p, hsa-miR-383-3p, hsa-miR-1273h-5p, hsa-miR-1827, hsa-miR-4651,
hsa-miR-8068, hsa-miR-198, hsa-miR-4688, hsa-miR-3138, hsa-miR-4458, hsa-miR-106a-5p, hsa-miR-5003-5p, hsa-miR-200a-3p, hsa-miR-2110, hsa-miR-1296-5p, hsa-miR-5699-3p, hsa-miR-520d-3p, hsa-miR-744-3p, hsa-miR-573, hsa-miR-6790-3p, hsa-miR-652-3p, hsa-miR-520a-5p, hsa-miR-412-3p, hsa-miR-8076, hsa-miR-3180-3p, hsa-miR-3151-5p, hsa-miR-6513-5p, hsa-miR-1293, hsa-miR-552-5p, hsa-miR-340-3p,
hsa-miR-6851-5p, hsa-miR-212-5p, hsa-miR-6838-5p, hsa-miR-483-3p, hsa-miR-125a-5p, hsa-miR-302b-3p, hsa-miR-6785-5p, hsa-miR-7160-5p, hsa-miR-4512, hsa-miR-877-3p, hsa-miR-1253, hsa-miR-6734-3p, hsa-miR-6516-5p, hsa-miR-6769a-5p, hsa-miR-7851-3p, hsa-miR-487b-3p, hsa-miR-6086, hsa-miR-4775, hsa-miR-100-3p, hsa-miR-340-5p, hsa-miR-593-3p, hsa-miR-4699-3p, hsa-miR-548aq-3p, hsa-miR-5691, hsa-miR-520e-3p,
hsa-miR-6818-3p, hsa-miR-6795-3p, hsa-miR-5000-3p, hsa-miR-493-5p, hsa-miR-4786-3p, hsa-miR-379-3p, hsa-miR-15a-3p, hsa-miR-520g-3p, hsa-miR-5683, hsa-miR-3689b-3p, hsa-miR-4319, hsa-miR-96-5p, hsa-miR-10a-5p, hsa-miR-6797-5p, hsa-miR-6072, hsa-miR-182-3p, hsa-miR-6827-3p, hsa-miR-183-5p, hsa-miR-4494, hsa-miR-4446-5p, hsa-miR-5682, hsa-miR-2276-3p, hsa-miR-3160-3p, hsa-miR-545-5p, hsa-miR-4423-5p,
hsa-miR-548e-3p, hsa-miR-558, hsa-miR-3152-3p, hsa-miR-548ar-3p, hsa-miR-5692a, hsa-miR-423-3p, hsa-miR-1206, hsa-miR-6807-5p, hsa-miR-6887-5p, hsa-miR-744-5p, hsa-miR-1249-5p, hsa-miR-7109-5p, hsa-miR-2861, hsa-miR-4733-3p, hsa-miR-4711-3p, hsa-miR-4655-5p, hsa-miR-4252, hsa-miR-4662b, hsa-miR-6732-3p, hsa-miR-6868-3p, hsa-miR-4726-5p, hsa-miR-3689a-3p, hsa-miR-197-3p, hsa-miR-4509, hsa-miR-411-3p,
hsa-miR-548m, hsa-miR-595, hsa-miR-192-5p, hsa-miR-665, hsa-miR-6796-3p, hsa-miR-1268b, hsa-miR-4722-3p, hsa-miR-5003-3p, hsa-miR-2116-3p, hsa-miR-6806-3p, hsa-miR-181b-5p, hsa-miR-6821-3p, hsa-miR-122-3p, hsa-miR-4254, hsa-miR-619-5p, hsa-miR-3148, hsa-miR-548ah-3p, hsa-miR-1304-3p, hsa-miR-374b-5p, hsa-miR-1283, hsa-miR-4516, hsa-miR-8485, hsa-miR-142-5p, hsa-miR-4701-5p, hsa-miR-4534,
hsa-miR-4520-3p, hsa-miR-4784, hsa-let-7f-2-3p, hsa-miR-6804-5p, hsa-miR-4701-3p, hsa-miR-4734, hsa-miR-6829-3p, hsa-miR-5739, hsa-miR-4668-3p, hsa-miR-4260, hsa-miR-4719, hsa-miR-4418, hsa-miR-106b-5p, hsa-miR-5590-3p, hsa-let-7d-5p, hsa-miR-6501-3p, hsa-miR-1976, hsa-miR-30e-3p, hsa-miR-3674, hsa-miR-3191-5p, hsa-miR-4421, hsa-miR-3155b, hsa-miR-106a-3p, hsa-miR-30b-3p, hsa-miR-6814-5p,
hsa-miR-455-3p, hsa-miR-548h-3p, hsa-miR-670-5p, hsa-miR-378a-5p, hsa-miR-627-3p, hsa-miR-1228-3p, hsa-miR-6842-5p, hsa-miR-6766-5p, hsa-miR-6769b-5p, hsa-miR-6836-3p, hsa-let-7e-5p, hsa-miR-4652-3p, hsa-miR-1227-5p, hsa-miR-204-5p, hsa-miR-513a-5p, hsa-miR-764, hsa-miR-1273h-3p, hsa-miR-4308, hsa-miR-614, hsa-miR-519d-3p, hsa-miR-19a-3p, hsa-miR-4772-3p, hsa-miR-5698, hsa-miR-7110-5p, hsa-miR-484,
hsa-miR-548bb-3p, hsa-miR-3155a, hsa-miR-940, hsa-miR-4258, hsa-miR-4680-5p, hsa-miR-4786-5p, hsa-miR-4678, hsa-miR-3610, hsa-let-7f-5p, hsa-miR-6856-3p, hsa-miR-6727-3p, hsa-miR-3663-5p, hsa-miR-6732-5p, hsa-miR-302a-3p, hsa-miR-365a-3p, hsa-let-7f-1-3p, hsa-miR-4476, hsa-miR-450a-2-3p, hsa-miR-3190-5p, hsa-miR-3934-3p, hsa-miR-136-5p, hsa-miR-3919, hsa-miR-564, hsa-miR-4484, hsa-let-7a-2-3p,
hsa-miR-623, hsa-miR-4744, hsa-miR-3122, hsa-miR-601, hsa-miR-335-3p, hsa-miR-374c-3p, hsa-miR-6791-3p, hsa-miR-1268a, hsa-miR-190a-3p, hsa-miR-326, hsa-miR-30a-5p, hsa-miR-4692, hsa-miR-4757-5p, hsa-miR-642a-3p, hsa-miR-4433b-3p, hsa-miR-34c-5p, hsa-miR-3675-3p, hsa-miR-4763-3p, hsa-miR-3197, hsa-miR-29b-3p, hsa-miR-302c-3p, hsa-miR-3150b-5p, hsa-let-7a-3p, hsa-miR-548ae-3p, hsa-miR-3646,
hsa-miR-6088, hsa-miR-520a-3p, hsa-miR-130b-5p, hsa-miR-10b-5p, hsa-miR-424-5p, hsa-miR-4789-3p, hsa-miR-302b-5p, hsa-miR-196a-5p, hsa-miR-520b-3p, hsa-miR-6808-5p, hsa-miR-146a-5p, hsa-miR-548o-3p, hsa-miR-4455, hsa-miR-421, hsa-miR-509-3-5p, hsa-let-7b-5p, hsa-miR-132-3p, hsa-miR-503-5p, hsa-miR-25-5p, hsa-miR-148a-3p, hsa-miR-4271, hsa-miR-664a-5p, hsa-miR-324-3p, hsa-miR-3149, hsa-miR-4524a-3p,
hsa-miR-143-5p, hsa-miR-296-5p, hsa-miR-141-5p, hsa-miR-183-3p, hsa-miR-501-5p, hsa-miR-4483, hsa-miR-3614-5p, hsa-miR-4460, hsa-miR-450a-1-3p

microRNA set: phosphatidylserine binding (GO:0001786)
